Relations of Homo sapiens NIBAN1 in curated interaction databases, through Pathway Commons

NIBAN1 interacts with AKT1 (IntAct/BioGRID) [PMID 22510990]; ANPEP (BioGRID) [PMID 34709727]; CCDC8 (BioGRID) [PMID 24711643]; CDC37L1 (BioGRID) [PMID 22863883]; DDIT4L (IntAct) [PMID 32296183]; FHL2 (IntAct/BioGRID) [PMID 25416956, 32296183]; FOXK1 (BioGRID) [PMID 22863883]; IFITM1 (BioGRID) [PMID 34709727]; IFITM3 (BioGRID) [PMID 34709727]; LAMTOR1 (BioGRID) [PMID 34079125]; NPM1 (IntAct/BioGRID) [PMID 22510990]; PARP1 (BioGRID) [PMID 35013556]; POLD2 (BioGRID) [PMID 22863883]; RAB11A (BioGRID) [PMID 34079125, 37232246]; RAB25 (BioGRID) [PMID 37232246]; RAB9A (BioGRID) [PMID 34079125]; RARA (BioGRID) [PMID 22510990]; RPN2 (BioGRID) [PMID 36168628]; STX7 (BioGRID) [PMID 34079125]; TRIM67 (BioGRID) [PMID 36215168]; VIRMA (BioGRID) [PMID 29507755].